Adult Refsum disease
Homo sapiens, Orphanet rare diseases and associated genes

A metabolic disease characterized by anosmia, cataract, early-onset retinitis pigmentosa and possible neurological manifestations, including peripheral neuropathy and cerebellar ataxia. Other features can be deafness, ichthyosis, skeletal abnormalities, and cardiac arrhythmia. It is characterized biochemically by accumulation of phytanic acid in plasma and tissues.

Identifier: ORPHA:773
Parent terms: is a Disorder of peroxisomal alpha-, beta- and omega-oxidation; is a Autosomal ichthyosis syndrome with prominent neurologic signs; is a Leukodystrophy; is a Neurometabolic disease; is a Rare hereditary metabolic disease with peripheral neuropathy; is a Autosomal recessive metabolic cerebellar ataxia; is a Rare syndromic intellectual disability without multiple congenital anomalies/dysmorphic syndrome; is a Metabolic disease with cataract; is a Rare genetic disorder of the pupil; is a Rare disorder with progressive generalized retinal disorder as a major feature; is a Rare disorder of the pupil

Associated genes (2):
- PEX7 (peroxisomal biogenesis factor 7): disease-causing germline mutation(s), PMID:20301527
- PHYH (phytanoyl-CoA 2-hydroxylase): disease-causing germline mutation(s), PMID:20301527
